# hepatocyte differentiation

Organism: Danio rerio
Source: Gene Ontology annotations
Aspect: biological process
Evidence codes: IEA electronic annotation; IMP mutant phenotype; ISS sequence or structural similarity

The process in which a relatively unspecialized cell acquires the specialized features of a hepatocyte. A hepatocyte is specialized epithelial cell that is organized into interconnected plates called lobules, and is the main structural component of the liver.

Genes annotated directly (5):
- e2f8 (E2F transcription factor 8): involved in, ISS
- prox1a (prospero homeobox 1a): involved in, IEA
- e2f7 (E2F transcription factor 7): involved in, ISS
- apc (APC regulator of WNT signaling pathway): acts upstream of or within, IMP PMID:19374549
- stat3 (signal transducer and activator of transcription 3 (acute-phase response factor)): acts upstream of or within, IMP (part of liver regeneration) PMID:29690953

Identifier: GO:0070365
Synonyms: liver cell differentiation
Parent terms: is a epithelial cell differentiation; part of liver development
